Organism: Caenorhabditis elegans
Source: Alliance of Genome Resources disease annotations
Evidence codes: IEA electronic annotation

Associated genes (2):
- pat-3 (Integrin beta pat-3): implicated via orthology, IEA based on ITGB2 (Hsa); IEA based on ITGB2 (Hsa), Itgb2 (Mmu)
- unc-112 (Protein unc-112): implicated via orthology, IEA based on FERMT3 (Hsa)

Disease: leukocyte adhesion deficiency 1
A leukocyte adhesion deficiency that has material basis in mutation of the ITGB2 gene on chromosome 21q22.3.
Identifier: DOID:0110910
Synonyms: LAD; LAD1; leukocyte adhesion deficiency type 1; leukocyte adhesion deficiency, type I; LFA1 immunodeficiency; lymphocyte function-associated antigen 1 immunodeficiency
Parent terms: is a leukocyte adhesion deficiency
